Organism: Homo sapiens
Source: miEAA, miRPathDB GO Biological process mature

microRNAs (19):
hsa-miR-133b hsa-miR-337-5p hsa-miR-487a-3p hsa-miR-625-3p hsa-miR-127-3p hsa-miR-200c-3p hsa-miR-199a-5p hsa-miR-5011-5p hsa-miR-221-3p hsa-miR-146a-5p hsa-miR-190a-3p hsa-miR-452-5p hsa-miR-130a-3p hsa-miR-21-5p hsa-miR-200b-3p hsa-miR-149-5p hsa-miR-27a-3p hsa-miR-153-3p hsa-miR-206

microRNA set: positive regulation of supramolecular fiber organization
